Gene set: G22625SJ
Species: Homo sapiens
Database: Enrichr library GlyGen Glycosylated Proteins 2022
Set type: proteins carrying a glycan
Resource: https://www.glygen.org/

Genes (31):
LAMP1 CELA3B BGN CD59 FN1 JCHAIN VTN COL6A2 CSN1S1 PIGR LAMP2 PIP ENTPD2 LRPAP1 GOLM2 WFDC2 CALU PTGDS PSAP HLA-DRA NPNT CTSC LUM EGFR OLFML3
UMOD CLU THBS1 FMOD AZGP1 VWF
